Organism: Homo sapiens
Source: Enrichr library PFOCR Pathways 2023
Set type: genes read from a pathway figure of a published paper
Resource: https://pfocr.wikipathways.org/

Genes (9):
CERS4, SPHK1, CERS2, CERS6, CERS5, CERS3, CERS1, CERK, SPHK2

Set: PMC4376959 F2
Study: PMC4376959
